# regulation of NK T cell differentiation

Organism: Homo sapiens
Source: miEAA, miRPathDB GO Biological process mature

microRNAs (2):
hsa-miR-9-5p, hsa-miR-101-3p
